GO term: promoter-enhancer loop anchoring activity
Species: Rattus norvegicus
Database: Gene Ontology annotations
Description: Bridging together two cis-regulatory elements, colloquially referred to as promoters and/or enhancers, holding two loop anchors together to maintain a chromatin loop.
Identifier: GO:0140585
Synonyms: enhancer-promoter loop anchoring activity
Parent terms: is a chromatin loop anchoring activity
Aspect: molecular function
Evidence codes: IEA electronic annotation; ISO sequence orthology

Genes annotated directly (1):
- Ruvbl2 (RuvB-like AAA ATPase 2): enables, IEA; ISO

Genes annotated directly: enables, ISO (5):
- Ahdc1 (AT hook, DNA binding motif, containing 1)
- Pcbp2 (poly(rC) binding protein 2)
- Zic1 (Zic family zinc finger 1)
- Zic2 (Zic family zinc finger 2)
- Msl2 (MSL complex subunit 2)
